# PD083798

Organism: Homo sapiens
Source: Probes & Drugs

Targets (5):
- PIK3C2B (phosphatidylinositol-4-phosphate 3-kinase catalytic subunit type 2 beta): cellular pActivity 5.28
- PIK3CA (phosphatidylinositol-4,5-bisphosphate 3-kinase catalytic subunit alpha): cellular pActivity 9.1
- PIK3CB (phosphatidylinositol-4,5-bisphosphate 3-kinase catalytic subunit beta): cellular pActivity 7.03
- PIK3CD (phosphatidylinositol-4,5-bisphosphate 3-kinase catalytic subunit delta): cellular pActivity 5.99
- PIK3CG (phosphatidylinositol-4,5-bisphosphate 3-kinase catalytic subunit gamma): cellular pActivity 5.12
